Regulator: Srsf2 (serine and arginine-rich splicing factor 2)
Species: Mus musculus
Database: RegNetwork

Targets (6):
- Aire (autoimmune regulator)
- C1qbp (complement component 1, q subcomponent binding protein)
- Fus (fused in sarcoma)
- Nphp4 (nephronophthisis 4 (juvenile) homolog (human))
- Npm1 (nucleophosmin 1)
- Srpk1 (serine/arginine-rich protein specific kinase 1)
